Organism: Rattus norvegicus
Source: MSigDB C2, Enrichment Map gene sets
Note: members projected from human orthologs

Genes (52):
Akt1, Ar, Brca1, Carm1, Casp8, Ccnd1, Ccnd3, Cdk6, Cdkn2a, Ctdsp1, Ctnnb1, Fhl2, Fkbp4, Gsn, Hip1, Kdm1a, Kdm3a, Kdm4c, Lats2, Mak, Med1, Ncoa2, Ncoa4, Ncoa6, Nkx3-1,
Nrip1, Pa2g4, Pawr, Pelp1, Pias1, Pias3, Pias4, Prdx1, Prkdc, Ptk2b, Rps6ka3, Snurf, Srf, Svil, Tcf4, Tgfb1i1, Tgif1, Tmf1, Tmprss2, Uba3, Ube2i, Ube3a, Vav3, Xrcc5, Xrcc6,
Zfp318, Zmiz1

Pathway: PID_AR_PATHWAY
